GAD Gene-Disease Associations
Organism: Homo sapiens
Source: Harmonizome
Gene-disease associations curated from genetic association studies

rupture; tendinopathy: COL5A1, TNC
  disease cluster belonging to disease group unknown (Genetic Association Database)
breast neoplasms; melanoma; pancreatic neoplasms: CDKN2A
  disease cluster belonging to disease group cancer (Genetic Association Database)
increased plasma leptin levels: ADRB3
  disease cluster belonging to disease group metabolic (Genetic Association Database)
kidney failure, chronic; nephrotic syndrome: MIF, NPHS2
  disease cluster belonging to disease group renal (Genetic Association Database)
plasma concentrations of carvedilol: CYP2D6
  disease cluster belonging to disease group normalvariation (Genetic Association Database)
lymphoma, non-hodgkin; lymphoma, non-hodgkin's; lymphoma, t-cell; t-cell lymphoma: IL10
  disease cluster belonging to disease group cancer (Genetic Association Database)
cholesterol; cholesterol, hdl; cholesterol, ldl; hypertension; lipoproteins; obesity: PLIN1
  disease cluster belonging to disease group metabolic (Genetic Association Database)
diabetes mellitus type ii; diabetes mellitus, type 2; hyperlipidemias: APOE, IL6, PPARD
  disease cluster belonging to disease group metabolic (Genetic Association Database)
hearing impairment; hearing loss; infant, premature, diseases: NR4A2
  disease cluster belonging to disease group unknown (Genetic Association Database)
gastritis, atrophic; helicobacter infections; peptic ulcer: PTPN11
  disease cluster belonging to disease group infection (Genetic Association Database)
immune response to hepatitis b vaccine: HLA-DRB1
  disease cluster belonging to disease group other (Genetic Association Database)
b cell chronic lymphocytic leukaemia.: BAX
  disease cluster belonging to disease group cancer (Genetic Association Database)
carcinoma; carcinoma, squamous cell; nasopharyngeal neoplasms: HLA-DQA1, HLA-DQB1, HLA-DRB1
  disease cluster belonging to disease group cancer (Genetic Association Database)
kidney diseases; pulmonary embolism; pulmonary embolisms; thrombosis; venous thrombosis: F5
  disease cluster belonging to disease group cardiovascular (Genetic Association Database)
pre-eclampsia; thrombophilia: F2, F5, MTHFR
  disease cluster belonging to disease group reproduction (Genetic Association Database)
total serum ige. specific ige. ar: MS4A2
  disease cluster belonging to disease group immune (Genetic Association Database)
lung cancer; asthma: IL6
  disease cluster belonging to disease group cancer (Genetic Association Database)
congenital megacolon; enterocolitis; hirschsprung disease: NOD2
  disease cluster belonging to disease group developmental (Genetic Association Database)
renal clearance of metformin: SLC22A1, SLC22A13, SLC22A2, SLC22A4, SLC47A1
  disease cluster belonging to disease group renal (Genetic Association Database)
pulmonary embolism; pulmonary embolisms; thromboembolism; thrombophilia; venous thrombosis: ADRB2, APOA4
  disease cluster belonging to disease group cardiovascular (Genetic Association Database)
diabetes mellitus. obesity. and lipaemia: LPL
  disease cluster belonging to disease group metabolic (Genetic Association Database)
femoral neck geometry: COL1A1, ESR1
  disease cluster belonging to disease group other (Genetic Association Database)
violent offenders with mental retardation: COMT
  disease cluster belonging to disease group unknown (Genetic Association Database)
carcinoma, squamous cell; hypopharyngeal neoplasms; laryngeal neoplasms: CYP1A1, CYP1B1, CYP2E1, CYP3A4
  disease cluster belonging to disease group cancer (Genetic Association Database)
total serum ige levels: STAT6
  disease cluster belonging to disease group immune (Genetic Association Database)
plasma resistin levels: RETN
  disease cluster belonging to disease group normalvariation (Genetic Association Database)
serotonin transporter availability: BDNF
  disease cluster belonging to disease group neurological (Genetic Association Database)
colorectal neoplasms; iatrogenic disease; peripheral nervous system diseases: ITGB3
  disease cluster belonging to disease group cancer (Genetic Association Database)
venous thromboembolism.: ACE
  Obstruction of a vein or VEINS (embolism) by a blood clot ( THROMBUS) in the blood stream. (Experimental Factor Ontology, EFO_0004286)
chronic renal failure; haemolytic-uraemic syndrome; hemolytic-uremic syndrome; kidney failure, chronic: CFH
  disease cluster belonging to disease group unknown (Genetic Association Database)
